Organism: Danio rerio
Source: FishEnrichr library Phenotype GeneRIF Predicted zscore
Set type: genes predicted for the term from their co-expression with genes already linked to it

Genes (78):
- amh (anti-Mullerian hormone)
- apln (apelin)
- arl6 (ARF like GTPase 6)
- blvrb (biliverdin reductase B)
- cdc14aa (cell division cycle 14Aa)
- cdx1a (caudal type homeobox 1a)
- cdx1b (caudal type homeobox 1 b)
- crb3a (crumbs cell polarity complex component 3a)
- csrnp1a (cysteine and serine rich nuclear protein 1a)
- cyp17a1 (cytochrome P450 family 17 subfamily A member 1)
- dnaaf11 (dynein axonemal assembly factor 11)
- elovl4b (ELOVL fatty acid elongase 4b)
- fam53b (family with sequence similarity 53 member B)
- fbxo5 (F-box protein 5)
- fezf2 (FEZ family zinc finger 2)
- fgf10a (fibroblast growth factor 10a)
- fgf10b (fibroblast growth factor 10b)
- fli1 (Fli-1 proto-oncogene, ETS transcription factor)
- gata1a (GATA binding protein 1a)
- gatd3l (glutamine amidotransferase class 1 domain containing 3, like)
- gja10b (gap junction protein alpha 10 b)
- gna13a (G protein subunit alpha 13a)
- gnb1a (G protein subunit beta 1a)
- guca1ab.1 (guanylate cyclase activator 1Ab.1)
- guca1c (guanylate cyclase activator 1C)
- hs3st3l (heparan sulfate (glucosamine) 3-O-sulfotransferase 3-like)
- hsf4 (heat shock transcription factor 4)
- ilk (integrin linked kinase)
- inaa (internexin neuronal intermediate filament protein, alpha a)
- itga2b (integrin subunit alpha 2b)
- kcng4b (potassium voltage-gated channel modifier subfamily G member 4b)
- lmo2 (LIM domain only 2 (rhombotin-like 1))
- marchf8 (membrane-associated ring finger (C3HC4) 8)
- mespaa (mesoderm posterior aa)
- msgn1 (mesogenin 1)
- musk (muscle, skeletal, receptor tyrosine kinase)
- myb (MYB proto-oncogene, transcription factor)
- myh11a (myosin, heavy chain 11a, smooth muscle)
- myo6b (myosin VIb)
- myod1 (myogenic differentiation 1)
- nme2a (NME/NM23 nucleoside diphosphate kinase 2a)
- nphs1 (NPHS1 adhesion molecule, nephrin)
- nqo1 (NAD(P)H dehydrogenase, quinone 1)
- nrl (neural retina leucine zipper)
- opn1lw1 (opsin 1 (cone pigments), long-wave-sensitive, 1)
- opn1lw2 (opsin 1 (cone pigments), long-wave-sensitive, 2)
- opn1sw2 (opsin 1 (cone pigments), short-wave-sensitive 2)
- opn4.1 (opsin 4.1)
- opn4xb (opsin 4xb)
- otol1a (otolin 1a)
- pax2a (paired box 2a)
- pax5 (paired box 5)
- pax6b (paired box 6b)
- pcsk5a (proprotein convertase subtilisin/kexin type 5a)
- prnpa (prion protein a (Kanno blood group))
- psenen (presenilin enhancer, gamma-secretase subunit)
- rab1ab (RAB1A, member RAS oncogene family b)
- rap1b (RAP1B, member of RAS oncogene family)
- rbm24a (RNA binding motif protein 24a)
- rbp3 (retinol binding protein 3)
- reep6 (receptor accessory protein 6)
- rho (rhodopsin)
- rhol (rhodopsin, like)
- rpl22 (ribosomal protein L22)
- s100s (S100 calcium binding protein S)
- selenoh (selenoprotein H)
- six1b (SIX homeobox 1b)
- six3b (SIX homeobox 3b)
- six7 (SIX homeobox 7)
- slc17a8 (solute carrier family 17 member 8)
- smad7 (SMAD family member 7)
- spns2 (SPNS lysolipid transporter 2, sphingosine-1-phosphate)
- tal1 (T-cell acute lymphocytic leukemia 1)
- tbx2a (T-box transcription factor 2a)
- tmc1 (transmembrane channel-like 1)
- tmc2a (transmembrane channel-like 2a)
- tshz3b (teashirt zinc finger homeobox 3b)
- vegfc (vascular endothelial growth factor c)

Set: lymphoid progenitor cell
